GO term: pericellular basket
Species: Rattus norvegicus
Database: Gene Ontology annotations
Description: Ramification of basket cell axon surrounding cell bodies, forming the characteristic pericellular baskets from which the cell class derives its name.
Identifier: GO:1990030
Synonyms: peri cellular basket; peri-cellular basket
Parent terms: is a cellular anatomical structure; part of axon
Aspect: cellular component
Evidence codes: IDA direct assay

Genes annotated directly (3):
- Slc17a8 (solute carrier family 17 member 8): located in, IDA PMID:18611437
- Amigo1 (adhesion molecule with Ig like domain 1): located in, IDA PMID:12629050
- Slc17a6 (solute carrier family 17 member 6): located in, IDA PMID:18611437
